Organism: Xenopus tropicalis
Source: Gene Ontology annotations
Aspect: biological process
Evidence codes: IBA biological aspect of ancestor

Genes annotated directly (1):
- ush1c (USH1 protein network component harmonin): involved in, IBA

GO term: retinal cone cell development
Development of a cone cell, one of the sensory cells in the eye that reacts to the presence of light. Cone cells contain the photopigment iodopsin or cyanopsin and are responsible for photopic (daylight) vision.
Identifier: GO:0046549
Parent terms: is a eye photoreceptor cell development; part of retinal cone cell differentiation
